Organism: Rattus norvegicus
Source: Gene Ontology annotations
Aspect: biological process
Evidence codes: IBA biological aspect of ancestor; IDA direct assay; IEA electronic annotation; ISO sequence orthology; ISS sequence or structural similarity

Genes annotated directly (6):
- Gphn (gephyrin): acts upstream of or within, IDA PMID:23163752; ISO | involved in, IEA; IBA; ISO
- Mocos (molybdenum cofactor sulfurase): involved in, IEA; ISO
- Mocs1 (molybdenum cofactor synthesis 1): involved in, IEA; IBA; ISO
- Mocs2 (molybdenum cofactor synthesis 2): involved in, IEA; ISS; ISO
- Mocs3 (molybdenum cofactor synthesis 3): involved in, IEA; ISO
- Nfs1 (NFS1 cysteine desulfurase): involved in, ISO

GO term: Mo-molybdopterin cofactor biosynthetic process
The chemical reactions and pathways resulting in the formation of the Mo-molybdopterin cofactor, essential for the catalytic activity of some enzymes. The cofactor consists of a mononuclear molybdenum (Mo) ion coordinated by one or two molybdopterin ligands.
Identifier: GO:0006777
Synonyms: Mo-molybdopterin cofactor anabolism; Mo-molybdopterin cofactor biosynthesis; Mo-molybdopterin cofactor formation; Mo-molybdopterin cofactor synthesis; Moco biosynthesis; Moco biosynthetic process
Parent terms: is a Mo-molybdopterin cofactor metabolic process; is a molybdopterin cofactor biosynthetic process
